microRNA set: positive regulation of hydrogen peroxide-induced cell death (GO:1905206)
Species: Mus musculus
Database: miEAA, GO Annotations indirect mature

microRNAs (14):
mmu-miR-692, mmu-miR-17-5p, mmu-miR-425-5p, mmu-miR-124-3p, mmu-miR-1897-5p, mmu-miR-34b-5p, mmu-miR-155-5p, mmu-miR-181a-5p, mmu-miR-5101, mmu-miR-128-3p, mmu-miR-335-3p, mmu-miR-129-5p, mmu-miR-34a-5p, mmu-miR-223-3p
